Gene set: cholesterol ester storage disease
Species: Homo sapiens
Database: Harmonizome dataset DISEASES Text-mining Gene-Disease Association Evidence Scores
Set type: disease
Association: gene-disease associations from automated text-mining of biomedical literature
Measurement: association by text-mining

Genes (11):
- LDLRAP1 (low density lipoprotein receptor adaptor protein 1)
- LIPA (lipase A, lysosomal acid type)
- PNLIP (pancreatic lipase)
- LAMP2 (lysosome associated membrane protein 2)
- CHIT1 (chitinase 1)
- LCAT (lecithin-cholesterol acyltransferase)
- APOB (apolipoprotein B)
- HMGCR (3-hydroxy-3-methylglutaryl-CoA reductase)
- CTSD (cathepsin D)
- LPL (lipoprotein lipase)
- GOT1 (glutamic-oxaloacetic transaminase 1)
